Cell type: Excitatory neuron, Brain
Species: Homo sapiens
Database: CellMarker 2.0
Cell Ontology: CL:0008030
Papers: Differential NOVA2-Mediated Splicing in Excitatory and Inhibitory Neurons Regulates Cortical Development and Cerebellar Function. Neuron 2019 (PMID 30638744) | Single-cell transcriptomic analysis of Alzheimer's disease. Nature 2019 (PMID 31042697) | Identification of amygdala-expressed genes associated with autism spectrum disorder. Molecular autism 2020 (PMID 32460837) | Loss of NARS1 impairs progenitor proliferation in cortical brain organoids and leads to microcephaly. Nature communications 2020 (PMID 32788587) | Single-Cell Analyses Identify Brain Mural Cells Expressing CD19 as Potential Off-Tumor Targets for CAR-T Immunotherapies. Cell 2020 (PMID 32961131) | STAB: a spatio-temporal cell atlas of the human brain. Nucleic acids research 2020 (PMID 32976581) | Molecular characterization of selectively vulnerable neurons in Alzheimer's disease. Nature neuroscience 2021 (PMID 33432193) | Altered oligodendroglia and astroglia in chronic traumatic encephalopathy. Acta neuropathologica 2021 (PMID 34019156)
Tissue: Brain
Condition: normal

Marker genes (19):
- STMN2 (stathmin 2): experiment (PMID 32788587)
- EOMES (eomesodermin): reported as TBR2; experiment (PMID 32788587)
- NEUROD2 (neuronal differentiation 2): experiment (PMID 32961131)
- NRGN (neurogranin): experiment (PMID 31042697, 34019156); review (PMID 35236372)
- NEUROD1 (neuronal differentiation 1): experiment (PMID 32961131)
- IGFBPL1 (insulin like growth factor binding protein like 1): experiment (PMID 32961131)
- RANBP17 (RAN binding protein 17): experiment (PMID 32460837)
- ELP4 (elongator acetyltransferase complex subunit 4): experiment (PMID 32460837)
- KCNQ3 (potassium voltage-gated channel subfamily Q member 3): experiment (PMID 32460837)
- TBR1 (T-box brain transcription factor 1): experiment (PMID 30638744)
- BCL11B (BCL11 transcription factor B): experiment (PMID 32788587)
- CNKSR2 (connector enhancer of kinase suppressor of Ras 2): experiment (PMID 32460837)
- SLC17A7 (solute carrier family 17 member 7): experiment (PMID 33432193, 34019156, 34281603); review (PMID 32976581)
- RBFOX1 (RNA binding fox-1 homolog 1): experiment (PMID 32961131)
- PHF21A (PHD finger protein 21A): experiment (PMID 32460837)
- CAMK2A (calcium/calmodulin dependent protein kinase II alpha): experiment (PMID 33432193)
- ATP1A3 (ATPase Na+/K+ transporting subunit alpha 3): experiment (PMID 35029059)
- NCAM1 (neural cell adhesion molecule 1): experiment (PMID 35029059)
- SYT1 (synaptotagmin 1): experiment (PMID 34281603)
